Organism: Macaca mulatta
Source: Gene Ontology annotations
Aspect: molecular function
Evidence codes: IBA biological aspect of ancestor; IEA electronic annotation; ISS sequence or structural similarity

Genes annotated directly (5):
- TOPBP1 (DNA topoisomerase II binding protein 1): enables, IBA; IEA
- MDC1 (mediator of DNA damage checkpoint 1): enables, IEA; ISS
- HTATSF1 (HIV-1 Tat specific factor 1): enables, IBA; IEA
- RAD17 (RAD17 checkpoint clamp loader component): enables, IBA; IEA
- HELLS (helicase, lymphoid specific): enables, IEA; IBA

Genes annotated directly: enables, IEA (13):
- EPC1 (enhancer of polycomb homolog 1)
- ERCC6 (ERCC excision repair 6, chromatin remodeling factor)
- GLYR1 (glyoxylate reductase 1 homolog)
- H2AX (H2A.X variant histone)
- KLF12 (KLF transcription factor 12)
- LBR (lamin B receptor)
- NBN (nibrin)
- PHF13 (PHD finger protein 13)
- RHNO1 (RAD9-HUS1-RAD1 interacting nuclear orphan 1)
- TNRC18 (trinucleotide repeat containing 18)
- TRIM28 (tripartite motif containing 28)
- UVSSA (UV stimulated scaffold protein A)
- ZNF618 (zinc finger protein 618)

Genes annotated directly: enables, IBA (8):
A0A5F8ART4 BAZ2A DNTTIP1 LOC705273 MBD1 MBD2 MBD3 MBD3L1

Further genes annotated to more specific terms (104):
- UHRF1 (ubiquitin like with PHD and ring finger domains 1)
- MSH6 (mutS homolog 6)
- SGF29 (SAGA complex associated factor 29)
- BRPF3 (bromodomain and PHD finger containing 3)
- PHF2 (PHD finger protein 2)
- L3MBTL2 (L3MBTL histone methyl-lysine binding protein 2)
- BRD1 (bromodomain containing 1)
- CHD5 (chromodomain helicase DNA binding protein 5)
- PHIP (pleckstrin homology domain interacting protein)
- SUV39H1 (SUV39H1 histone lysine methyltransferase)
- THAP7 (THAP domain containing 7)
- BRDT (bromodomain testis associated)
- CHD1 (chromodomain helicase DNA binding protein 1)
- DNMT1 (DNA methyltransferase 1)
- TTLL12 (tubulin tyrosine ligase like 12)
- ZMYND8 (zinc finger MYND-type containing 8)
- ING5 (inhibitor of growth family member 5)
- YEATS4 (YEATS domain containing 4)
- ING4 (inhibitor of growth family member 4)
- SUV39H2 (SUV39H2 histone lysine methyltransferase)
- MLLT6 (MLLT6, PHD finger containing)
- CBX8 (chromobox 8)
- JADE3 (jade family PHD finger 3)
- TAF7 (TATA-box binding protein associated factor 7)
- CBX4 (chromobox 4)
- BRD7 (bromodomain containing 7)
- CBX2 (chromobox 2)
- JADE1 (jade family PHD finger 1)
- TAF1 (TATA-box binding protein associated factor 1)
- STK38 (serine/threonine kinase 38)
- ATRX (ATRX chromatin remodeler)
- SPIN3 (spindlin family member 3)
- DPPA3 (developmental pluripotency associated 3)
- MECP2 (methyl-CpG binding protein 2)
- ING3 (inhibitor of growth family member 3)
- SPIN4 (spindlin family member 4)
- MBTD1 (mbt domain containing 1)
- MORC3 (MORC family CW-type zinc finger 3)
- TONSL (tonsoku like, DNA repair protein)
- YEATS2 (YEATS domain containing 2)
- SUZ12 (SUZ12 polycomb repressive complex 2 subunit)
- COX14 (cytochrome c oxidase assembly factor COX14)
- NCAPG2 (non-SMC condensin II complex subunit G2)
- PHF8 (PHD finger protein 8)
- CBX3 (chromobox 3)
- PWWP2A (PWWP domain containing 2A)
- LOC709083 (protein AF-10)
- TDRD3 (tudor domain containing 3)
- MLLT3 (MLLT3 super elongation complex subunit)
- A0A5F8ASQ7
- PYGO1 (pygopus family PHD finger 1)
- MPHOSPH8 (M-phase phosphoprotein 8)
- LOC705611
- RNF169 (ring finger protein 169)
- LOC106995435 (testis-specific chromodomain protein Y 2-like)
- ING2 (inhibitor of growth family member 2)
- BRD3 (bromodomain containing 3)
- HDGFL2 (HDGF like 2)
- PWP1 (PWP1 homolog, endonuclein)
- DNAJC2 (DnaJ heat shock protein family (Hsp40) member C2)
- PIH1D1 (PIH1 domain containing 1)
- CXXC1 (CXXC finger protein 1)
- TP53BP1 (tumor protein p53 binding protein 1)
- TRIM24 (tripartite motif containing 24)
- MSL3 (MSL complex subunit 3)
- FMR1 (Fragile X messenger ribonucleoprotein 1)
- HLTF (helicase like transcription factor)
- ATAD2B (ATPase family AAA domain containing 2B)
- UIMC1 (ubiquitin interaction motif containing 1)
- ING1 (inhibitor of growth family member 1)
- KMT2E (lysine methyltransferase 2E (inactive))
- CHD8 (chromodomain helicase DNA binding protein 8)
- USP15 (ubiquitin specific peptidase 15)
- CDYL (chromodomain Y like)
- JARID2 (jumonji and AT-rich interaction domain containing 2)
- PHF19 (PHD finger protein 19)
- CDY (chromodomain protein, Y-linked)
- CDYL2 (chromodomain Y like 2)
- SPIN2B (spindlin family member 2B)
- PHF1 (PHD finger protein 1)
- BRD2 (bromodomain containing 2)
- ZMYND11 (zinc finger MYND-type containing 11)
- SPIN1 (spindlin 1)
- PHF14 (PHD finger protein 14)
- RAG2 (recombination activating 2)
- UHRF2 (ubiquitin like with PHD and ring finger domains 2)
- CBX5 (chromobox 5)
- JADE2 (jade family PHD finger 2)
- NCAPD3 (non-SMC condensin II complex subunit D3)
- A0A5F8AB41
- WDR5 (WD repeat domain 5)
- LRWD1 (leucine rich repeats and WD repeat domain containing 1)
- BRD4 (bromodomain containing 4)
- BRPF1 (bromodomain and PHD finger containing 1)
- LOC695847 (chromobox protein homolog 3-like)
- H1-2 (H1.2 linker histone, cluster member)
- BRD9 (bromodomain containing 9)
- TAF3 (TATA-box binding protein associated factor 3)
- TAF1L (TATA-box binding protein associated factor 1 like)
- CHD1L (chromodomain helicase DNA binding protein 1 like)
- MORC4 (MORC family CW-type zinc finger 4)
- CBX1 (chromobox 1)
- ZCWPW2 (zinc finger CW-type and PWWP domain containing 2)
- KDM4A (lysine demethylase 4A)

GO term: chromatin-protein adaptor activity
An adaptor activity that brings together a protein and a region of the chromatin, such as a nucleosome, to establish or maintain the chromatin localization of the protein, or the complex to which it belongs.
Identifier: GO:0140463
Synonyms: chromatin adaptor; chromatin adaptor activity; chromatin receptor; chromatin-protein adaptor; protein-chromatin adaptor activity
Parent terms: is a protein-macromolecule adaptor activity
Child terms with annotated genes: histone reader activity (107)
